Organism: Drosophila melanogaster
Source: FlyEnrichr library GO Biological Process 2018
Set type: genes annotated to a Gene Ontology biological process

Genes (10):
eIF2D eIF4B eIF4H2 eIF2gamma DENR CG11726 eIF4H1 MCTS1 eIF1 eIF2beta

Set: formation of translation preinitiation complex (GO:0001731)
